Organism: Homo sapiens
Source: Enrichr library GO Biological Process 2026
Set type: genes annotated to a Gene Ontology biological process
Resource: http://www.geneontology.org/

Genes (24):
- AKT1 (AKT serine/threonine kinase 1)
- RGCC (regulator of cell cycle)
- CMKLR1 (chemerin chemokine-like receptor 1)
- LYN (LYN proto-oncogene, Src family tyrosine kinase)
- C5AR2 (complement C5a receptor 2)
- BCAR1 (BCAR1 scaffold protein, Cas family member)
- SPG21 (SPG21 abhydrolase domain containing, maspardin)
- FPR3 (formyl peptide receptor 3)
- SLA2 (Src like adaptor 2)
- NCR3 (natural cytotoxicity triggering receptor 3)
- GPR33 (G protein-coupled receptor 33)
- MICB (MHC class I polypeptide-related sequence B)
- C3AR1 (complement C3a receptor 1)
- CD19 (CD19 molecule)
- LAX1 (lymphocyte transmembrane adaptor 1)
- ITGAM (integrin subunit alpha M)
- GPR32 (G protein-coupled receptor 32)
- C5AR1 (complement C5a receptor 1)
- FPR1 (formyl peptide receptor 1)
- FPR2 (formyl peptide receptor 2)
- LILRA2 (leukocyte immunoglobulin like receptor A2)
- BAG6 (BAG cochaperone 6)
- CR1 (complement C3b/C4b receptor 1 (Knops blood group))
- GPLD1 (glycosylphosphatidylinositol specific phospholipase D1)

Gene set: Immune Response-Activating Cell Surface Receptor Signaling Pathway (GO:0002429)
